Organism: Homo sapiens
Source: Enrichr library Rummagene transcription factors
Set type: gene sets mined from supplementary tables of open-access papers
Resource: https://rummagene.com/

Genes (1795):
MAF, ISY1-RAB43, TTLL1, DHX58, DRC3, GABBR1, ANKH, CTRB1, OST4, COL4A2, CHRM3, HPCA, UGGT2, TNFRSF1A, SULT1A4, RFESD, DDAH1, CTRB2, PRKG2, FAM13C, FSIP2, RTL8A, GPR35, POLR3GL, TMA7B,
C1GALT1C1, HSD17B11, H4C15, RGL2, RHOBTB1, FBLN7, EMC4, NRG2, DAZAP2, TAS2R31, AFF4, NME2, IKZF4, TMEM231, ZCWPW1, AAR2, PCDHA2, TAS2R43, RTL8C, MOB1B, COPZ1, UBXN6, CASD1, CNTN3, TAF9,
HTR1B, SNAPC3, KLC4, PLCE1, TSPYL1, PIGP, CAMK2A, MRPS18B, TIGD4, COMMD4, AKAP6, TMEM200C, EVA1C, EPX, DUSP19, H4C13, UPRT, LZTS2, FAM209B, AMIGO2, UPB1, H4C2, SLC25A4, COMMD5, THRA,
ZC3H7A, SUCLG2, CD79B, PTGR2, PIK3R2, NUCB2, ZFHX3, GREM2, SLC25A13, GPN3, TACC1, TIMM8A, INHBE, SLIRP, OPCML, ASIC4, SDHD, KCTD16, DNAH12, MRPL34, RGS7BP, TTR, COL20A1, KRTAP1-4, B4GALT7,
BRD3OS, XCR1, SCO1, GPX3, PSMB5, CTNS, LHX6, GSDMD, MYL12B, HYI, MUSTN1, MRPS27, SLC35B2, GLP2R, ERBB4, CPXM2, WDR54, MMGT1, SAP18, COL8A1, SLC71A1, CD8B2, SEMA3B, GP5, YIF1A,
SLC39A1, RAPGEF4, TIMM22, NDUFAF4, CRB1, POFUT3, TMEM200A, RNF139, RIPPLY2, CFAP43, RRAGB, CALHM2, PARVA, GRIA3, RPL36A, KCTD10, NMT2, JMY, DIP2C, SLC16A8, PRDM11, DNAJB5, EBF3, PRX, EVA1A,
TMEM116, BMP7, ZBTB4, RASGRP2, GPR162, RFTN1, NHLRC3, TMEM252, ZNF493, DNTTIP2, TAS2R33, TMEM184B, GABARAPL3, IL13RA2, RPS15A, NID1, SERHL, SMURF1, LETM2, GALNT9, PRKCG, PRKAR1A, TFDP2, ALDH7A1, NFIX,
FIBP, TRMT112, LMTK1, HIGD2B, BDNF, TMEM119, C1QTNF3, COQ10B, NAGLU, CDHR3, POLR2G, PHF1, C1QBP, WDR83, ZNF521, PFKM, AMIGO1, LRP6, MIEF2, MINDY3, CILP, RSPH14, ARB2A, COXFA4, SERGEF,
CNPY4, PRPF18, TM2D1, SETMAR, ATP5F1D, ADHFE1, ARMCX5, GNAQ, IFT80, POFUT2, SMIM1, HES5, LRRTM4, BNC2, YBX2, ARMC9, RIN2, UQCC6, TPRA1, ISY1, PSMC5, EEF1A1P5, ACCS, EMC7, CUBN,
ADH5, RNASEH2C, LBP, CABP1, SERPINI2, ITGA6, GPM6B, ZFTRAF1, CYP2A13, RING1, ADAMTSL2, TAPT1, METAP1D, NTN1, PRDM5, SEZ6L, HIP1, NDUFAF5, RAPGEF3, HACD1, RILP, MCU, PABPC5, NMD3, IRAK3,
CYSTM1, RBMS1, MCOLN3, TRIL, GLIPR1, TAS2R14, NMRK2, MAP1S, METTL21A, TRMT2B, PCDHGB7, ZCCHC3, COMMD7, NDUFA13, TMEM185A, LHFPL1, BLOC1S5, GJC3, POLR2E, ARFGAP1, ESD, GTPBP8, SMIM15, ACTA1, BABAM1,
DNAJC30, PSMA1, ZNF579, ZFP36L1, PPM1K, MED24, MLF2, MT-ND1, MORN2, PPP1R15A, FDX1, ACAA2, EIF3E, ERC2, POLR2K, WASL, ERCC8, MIDEAS, ANKRD6, LRRC27, PSMD9, FMN2, FBXL22, KRTAP1-3, TNMD,
WNT9B, POC1B, PJA2, TSC22D3, CATSPER1, SLC35F1, RPS4X, ZFYVE21, ARL8A, SERPINA5, EGR3, RPL23, PBDC1, TBX3, PCIF1, UBL3, TTC7B, NFKBIA, CEACAM21, E2F6, RPS13, GPAA1, VWC2, COG7, GLT1D1,
PLOD1, RPL10A, SERINC1, ABI3BP, SNPH, MRPL14, ACADVL, CDK6, SGSM3, NOVA2, CYP7A1, WDR25, FANK1, TESC, IP6K3, KIAA0040, S100A5, MERTK, USP51, TCF25, KIF19, CIPC, NR1D1, CTXND1, LAYN,
BMPR1A, STK38L, RBPJ, SNN, RTL8B, DCLK1, ARHGDIG, RBM24, ASAP3, CYP2A6, UBE2D3, CCDC62, TNIP2, ORAI2, SHISA3, LONRF3, ANKS1B, ABHD17B, SUSD2, ANKRD39, DARS1, NPHP3, IDH3B, SKI, SLC38A11,
KCNH2, RAB12, MALRD1, ME3, ANKRD46, DEGS1, AJAP1, RILPL1, PCDHGB5, NADK2, MRPS14, CHCHD7, SPRYD3, NRXN3, TBX18, COL23A1, PTPRN, SSBP4, GHRL, ACADS, SMIM29, MBD3, KCNIP1, IDNK, SLC17A5,
MAP3K12, GPC6, FAM171A1, TMED2, CNR1, VAMP4, H4C16, SERTAD2, PRDX4, SERINC3, ATRNL1, NECAB3, KLHL40, ATP6V1H, NDUFAF8, RRP8, RCVRN, HYDIN, ZFYVE16, TSPAN8, TRAPPC4, ID4, PCDHA11, EIF2B2, H4C3,
TMPRSS6, ZKSCAN2, HPGDS, PCBP3, P2RX1, ADPRH, FMO4, FBXO36, CLDN11, DCHS1, FMO2, RORB, COMMD3, NDEL1, DBNDD2, SCOC, ARPC5, SHROOM4, PRDX6, SYT7, IGSF9B, ABCB5, LYPLAL1, DKKL1, SRGAP1,
ANTXR2, PCOLCE, TCTN3, LGI2, FOXO1, SLC9A9, SERPINI1, PDGFB, CD8B, TBX1, ANXA5, TMEM167A, TMEFF2, GP1BA, ZNF511, TTC23, CMTM6, CPNE1, NR4A1, ALG9, ZNF25, KHDRBS1, TMEM42, PPFIBP2, PRR29,
TAS2R20, RRAS, CCNA1, RPS20, STUM, ANGPTL8, ZNF709, ATXN10, TBC1D19, KRABD3, PDZD9, KCNQ4, PKD2L2, FEZ2, MAP1A, ZNF462, KLHL10, DTWD2, FAM3A, ZNF722, BCL2L1, TSG101, CHCHD2P9, EFHC2, CALHM5,
RDH14, DPH5, FBXO16, ARAF, PRG4, HOXA10, CHCHD2, BCKDK, TMEM128, SIK1, DKK3, SESN1, CDH20, ZBTB21, COL15A1, XPA, TOMM7, LSM10, PDCD4, SMAD4, ZNRF3, RGS4, PCMT1, RRAGA, LBH,
PROX1, TSLIG1, MT2A, LSM5, POLR2J2, ANO10, FITM2, PRMT2, IDUA, ANKMY2, MCCC1, TNRC6C, ARHGAP24, MAPKAPK2, RPL35A, MYL4, EFCAB6, INO80C, AK3, RBBP9, RTL9, TRIT1, ARHGAP12, SMARCE1, MST1L,
CNBP, B4GALNT3, TRPC4, GLI3, GDPD2, MCC, PNPLA8, SH3PXD2A, WNT2, OAF, FAM170B, CCDC71L, RNF103, TWIST1, RSPH4A, RGCC, SYN2, EEF1B2, FAM47E, DNER, NDUFS3, PROCR, PLIN3, CAVIN3, ARFIP1,
ESR1, PSMG3, KIAA1210, PHYHIPL, RAB9B, EEF1A1, B4GAT1, TAF10, RTL3, GATAD1, PSMC6, ANAPC16, GLB1, TARS3, HIBADH, RAB3D, SNX14, METTL5, RPS25, RPL37A, AKR1C1, SLCO2A1, ASB3, ATP5PB, PIGC,
MTMR11, ZNF580, TXLNB, ADORA1, UBB, EEPD1, FUCA2, MEOX2, CEP126, FAM114A1, CHD5, YIPF2, PPP1R15B, EIF3CL, SHISA9, LSAMP, LRAT, APOB, CPNE4, EPOR, CYB5R3, JPH4, UBQLNL, DXO, ARMC12,
CRELD1, DYNLL2, ECD, NDUFA10, MUCL3, DYNC2LI1, CCL26, SLC39A13, COL3A1, ARL6IP5, RSL24D1, FXN, CCDC181, NOX1, CCDC110, MRTFB, SLC26A4, FAM86B2, CHMP6, FBXO17, IQCJ-SCHIP1, ANKRA2, LEPROT, EID2, RFLNB,
LRCH3, AK7, ATG4B, CCDC57, GABARAPL1, GNAI1, NKX6-2, COPS6, SSR2, SPTA1, IPO11, RPL5, TRAPPC12, ABRAXAS1, SUMF2, METTL9, LRRC36, CST3, NELFE, AIG1, LYSET, FBLIM1, TTLL2, CDH10, B3GALT1,
POFUT4, MYOM1, EGLN2, CERS4, HINT1, ZFAND1, ERN1, ASPH, FILIP1, GLIPR2, GADD45A, THAP3, SPART, FNDC1, YBEY, MED9, LIFR, ENDOU, RHOXF1, LPIN2, DOK6, EIF3C, IDS, UQCRC2, STEAP4,
OR2H2, YIPF3, SDCBP, UTRN, EDA2R, MIMS2, FAM3C, RPS27A, CCDC141, PHOSPHO2, FAM174B, FGF18, SPINK2, FKBP1C, ABHD8, ZBTB22, SLC47A2, CLDN18, SAFB2, PDHB, HNRNPA1, SFTPA1, BEX1, TRAPPC1, ZNF496,
BTBD1, MAPRE3, SPACA6, FKBP9, NSA2, MRPL2, MST1, TMEM170B, BBOF1, GDF11, PLG, TCF4, EPHB4, ETFDH, TRAPPC5, ZNF639, TEKT1, IFRD1, PEX2, ASB1, TAF1D, UBE2E3, CDK7, RADX, NPY5R,
SIRT3, TECTA, SLC6A16, SLC5A2, CEBPZOS, XKR9, CCDC126, ZYX, ZNF512, SLC35H1, ZNF436, SGSM2, MMP14, PTP4A2, ADAMTS12, CFAP69, CERS5, CDIP1, NPR1, EID2B, TMEM192, SAMD5, WASF3, NEXN, SGSH,
JMJD6, SERHL2, COPZ2, MRFAP1L1, IRF2BP2, ZNF506, TM4SF4, TSHR, FABP3, TEK, GALNT11, ITPRID1, AVPR2, TIMM9, RBM4, MAN1A1, PSMD13, PHLDA1, MTFMT, TCAP, ALDH3A2, DHX29, SEC13, FXR2, MAGEE2,
HOXA11, PRR15, ARHGAP29, POLN, ARHGAP20, PABIR1, GGT5, BSG, FAM43B, TMC1, ANO7, LPP, TSPAN6, SMOC1, ZCCHC18, ASXL3, FBXO7, GNA12, OTUD5, ZNF583, ZNF280B, MANBAL, ADGRF5, SLC35A1, LYNX1-SLURP2,
VSTM5, AP2B1, IL17RD, RANBP3L, HSDL1, TAFA5, AFAP1, SMN1, CA8, NPPA, CFAP68, JDP2, TGOLN2, CNTFR, LMAN1, SMAD6, NOP53, PDK3, PRUNE2, WBP2, ATP10D, TINF2, ESRRG, CEP290, BEND6,
MMP17, PYM1, FGFBP3, KLHL3, MARK1, TMEM248, MFF, EIF4E, TATDN1, TMC3, LAMTOR3, PRPS1, SREK1IP1, H4C5, NDP, SOWAHC, IMPDH2, NRP1, MAP4K5, CHGA, BRI3, SPATA1, MATN1, GASK1B, DIPK1C,
C1QTNF1, VPS51, MRPL1, TIMMDC1, METTL24, TMBIM4, POLR2H, FOXN4, SAMD13, H4C1, LYNX1, SLC2A12, CDS2, CTIF, STAC, PRSS57, HLF, ZNF486, ZEB2, CDH2, MYH1, IMMP1L, ADAMTS5, CELA2B, SYS1,
PPP3CC, ACAT1, CTNNB1, DNAAF4, GADD45G, PIEZO2, CTDSP1, FXR1, PKD2, CIRSR, RPL15, TP53INP2, SULT1A3, KIAA0232, FOSB, H4C11, RPL19, RPS3A, NDUFAF3, MROH7, PRDX1, ACSM4, IDH3G, NEIL1, DDIT3,
FAM86B1, DRC2, SPRED2, IGSF5, DISC1, PDLIM7, RIOK2, BNIP3, SSU72, UBE2R2, RPF1, ACAD10, ELOVL4, RIBC1, TRMT10C, PIGX, TAS2R45, SDK1, ITFG1, NAXD, PCDH18, SUOX, MDH2, CCIN, IZUMO1R,
ZNF22, TAS2R36, RNF25, TEX14, ITGB1BP2, MBD5, CFAP47, MEIS1, SLC25A11, NUDT2, CLIC4, SELP, SNCA, ZDHHC2, RPL7, FKBP14, RBFOX3, CCDC28A, STN1, PEX7, CHRM2, GRINA, CSRP2, RPS23, ZNF653,
NUP54, MANSC1, DPY19L2P2, PLOD3, CRIM1, BACE2, ATG10, AGFG2, ATP5MGL, FAM124B, PCDHGA11, NKAP, DENND5A, ACSM3, CCDC50, HYKK, DCTD, RP9, FAM209A, GPANK1, RPL31, ZNF287, ANKRD16, CDH5, SLC24A1,
FAU, KLHDC2, MAP7D3, TGFBR2, SIRT6, CACNG6, TM2D2, MAPRE2, ITIH3, ICA1L, PIPOX, GLYCTK, ATP6V1G1, FMC1, TMIE, CYP39A1, DSCAML1, SYPL1, PLEKHB1, ETFRF1, CDV3, OSTC, CYP2A7, DYNC1I1, TUBB2B,
PATZ1, SFR1, NDUFA9, CRK, SAYSD1, B3GALT2, TAFA3, HSD17B13, HNMT, ULK4, RYBP, PDLIM2, FOS, MYH7B, CLDN10, CREM, UROD, BBS5, PDE4D, YIPF4, AARD, GJC1, CTDSPL, MINDY4, PPIB,
PTRH1, SLC25A21, SIX5, DCT, POU6F1, HNRNPLL, MYLIP, HIGD2A, EPM2A, ADD1, VPS4A, ZDHHC14, HSPA1B, EFNA4, HTR2A, TBCEL, CCDC30, ZNF622, RPL7A, HBA2, CBR4, SSBP2, CYP2U1, MCRIP2, H4C9,
PTTG2, S100A13, ATP1B1, IGIP, RPL36AL, TMEM106B, CCDC38, AIRE, JMJD1C, BTBD16, MECR, DRG2, RANBP2, TMEM232, HOMER3, EIF4E3, PQBP1, ADRA2A, IGSF21, DNAJC8, TAX1BP3, PRKRA, EYA4, COX11, PDE7B,
TMED4, GPN2, INKA2, IFT88, HDGFL3, CCDC148, PPP3R1, HDAC11, HPF1, PCDHB8, UTP11, CLNS1A, ATP5PD, FKBP1A, HTRA2, UMAD1, FASTK, ZNF454, NRP2, HAAO, CHST2, MGARP, ACKR3, ENPP2, LEKR1,
SYNE1, GGPS1, ART4, CREBRF, LCA5, LIMCH1, HSD17B10, PRMT9, SART1, RNF182, SRP72, TPRG1, NIM1K, OPHN1, MED28, PDE6B, CLEC9A, ADAMTS3, KCNK15, RETREG1, PIK3R1, MATN3, ARSK, ST13P5, STK16,
HHIPL1, PCDHGA6, BTG3, SDHAF4, GFRA3, CCDC107, SRR, RPS6, NPM3, PCDHB12, NPR3, SULF1, PLPP1, MYO1C, MANSC4, COQ10A, GYS2, SH3D19, EXOSC6, COMMD10, PDZD2, PIERCE2, EEF1AKMT3, CSMD1, MRPS17,
JAGN1, BEX2, UBE2W, KLKB1, COX7A2L, FADS2, RPE, COQ2, ST13P4, TMEM14EP, TAS2R50, CYB5R2, PTGS1, CHMP2A, FAM47E-STBD1, GLG1, AKR1C3, RSAD1, COL4A6, GRSF1, PLCD3, CBX6, PUF60, SERTM1, LAMP5,
ARPC4, RAB40A, FMC1-LUC7L2, MT1X, ISCA1, TSPYL6, KHDRBS3, IFNAR1, FAM167B, TMEM245, MANBA, BTD, ATF4, RAI14, FNIP1, IQSEC1, TADA3, SEC63, H4C8, TMA7, COL16A1, BNIP3L, DZIP3, CDRT4, KLHDC8A,
CRYZ, NOA1, TPH1, MRPS24, TTYH2, BBS9, EEF1E1, AGBL4, PLEKHA5, SOD1, TGIF2, KCTD17, MS4A2, ALDH1B1, NACA, MAD2L1BP, SLC4A5, MAFK, PGRMC2, SWAP70, ENG, LRRN1, NEDD4L, MYL12A, CNTNAP1,
PITPNA, ZMYM5, ZDHHC11B, SFTPD, OCM, LCN10, SPARC, CCDC106, ACE2, PALD1, TMEM80, THSD1, USP54, SLC43A3, EPO, UBOX5, SNX18, ZBTB8A, GADL1, TIMM10B, EFNB3, ST7L, MICOS10-NBL1, AKR1C2, CRHBP,
PMPCB, VPS18, ATG12, STIM2, TUB, MNT, TSNAXIP1, ZEB1, SLC6A3, CAPN5, GCSH, AMD1, EPB41L3, ADRA2B, CCDC27, HELQ, CRISPLD2, VLDLR, SIK2, FBN1, FBXL12, RPL11, ASNSD1, SSBP1, EPB41L1,
MMP11, CDH23, TSTD3P, MAP3K20, MKX, TMEM14C, FN3KRP, IL5, DPM2, SALL2, ITGA10, SLC8A1, COL5A2, RWDD2A, LPO, CWF19L2, ZMYND12, SNRPB2, CDH17, ENAH, ENPP6, APOF, TM2D3, ADAM23, NPTN,
NAV3, RBP4, LITAF, EEF2K, RAB11FIP5, SYTL4, MRPS6, PLIN4, QDPR, ERAS, IMPACT, IFT46, EPAS1, MPRIP, DNAJC19, NME1-NME2, GRM3, WDR45, METTL22, SLC25A34, NDRG2, XPNPEP2, DNAI3, SELENOH, RNF149,
COX18, TINAGL1, ZCCHC12, GPD1L, ARL9, HNRNPA1L3, ST6GALNAC5, DNAL4, MMP16, CDK15, RAB3A, FAM89A, MAMLD1, SYT15B, ASMT, TPST2, MRPL45, CHGB, DGKI, TMEM169, MEOX1, CD151, GLCE, TRAPPC2, PXDN,
KCTD2, H4C6, UBALD1, SLC45A3, PRKD3, EIF4B, GNA14, LYSMD3, VAMP5, ASB2, FAM107B, NME2P1, JAZF1, PPP2R3C, KRTAP1-1, DCTN6, DMGDH, SHPK, ALKBH5, ZNF846, PTTG3P, PRKAR1B, RAB6B, PSD, ABHD14B,
PCDHB13, CFAP92, JCAD, SLC1A1, ZFTA, LY96, NKIRAS1, CLK3, ARL4A, NFIL3, LVRN, POLR2J, TOMM20, EIF5A2, PTPN21, NKAPL, TBC1D1, RHOU, EIF3M, RPS28, MCEE, SCARF1, FOXC2, CREBL2, FAM162A,
SGIP1, ENDOD1, VIP, PPM1H, ZNF735, TAS2R30, HAPSTR1, DPY19L2P1, SPRY2, REEP1, SLC26A7, RPS6KA2, TOP1MT, TMSB4X, SLC35D2, ATP5MJ, CDC42EP3, GCNT2, RPLP1, SPEF1, CACNA1C, SV2B, YIPF6, WDR81, SNIP1,
ELFN1, SLC39A5, NXPE3, POSTN, NKAIN3, FSTL3, TAS2R19, IRF2BPL, JMJD8, PHAX, TAS2R46, TBCA, PRSS23, TMEM14B, VAT1, BPI, CDC50A, DPYSL4, RNF19A, SCAMP1, ITGA5, MEDAG, SYT15, SLC25A32, LXN,
CCNL1, MYG1, H4C4, SEMA5B, RPL21, TSKU, SNX9, COL24A1, ASCC1, ZNF880, RCC1L, TRA2B, SGCA, PTTG1, TMEM60, GLI2, FAM216A, PLA1A, KCNH8, SH2B3, GNG12, ITPRIPL2, NUP88, SMDT1, MSRA,
OSR2, ALKBH2, PGAP4, SYT9, SVBP, JMJD4, PRKAG2, PCDHB16, TSPAN9, MTIF3, MTCL2, EVC, SLC47A1, WDR35, SNTB1, MXI1, KNDC1, GAP43, HIPK3, RADIL, BGN, HBA1, CCDC32, ATP5MG, SFTPA2,
POLR1C, NBL1, ARFIP2, HDAC5, PELI1, LRRTM1, CERT1, INPP5K, DACH2, EPHA5, PLAAT5, PIP5K1B, RNF186, ZNF239, HNRNPA1L2, RABGAP1L, ZDHHC17, ACTR6, H4C14, SFRP5, KIFAP3, CTBP1, CRYGD, PAQR7, RAB1A,
TDRD3, SULT1A1, EIF3F, KY, OCM2, SIAH1, SPATA13, PPP2R3A, ALG1L2, ST13, H4C12, KLHL35, GPR75-ASB3, MPIG6B, ANO3, PELO, POLR2J3, UFSP1, RPL24, RTF2, FLRT1, PLXDC1, RAB40B, MRPL47, SPAAR,
PTGER3, PTPN1, PCDHB11, RPL22, NDUFAF1, LDLRAD2, ABLIM3, NGFR, PAX3, OBSCN, RPL34, SLC35F6, KRTAP1-5, MEIS2, MNAT1, CUL7, TNNC1, RAB40AL, AKR1C4, FEM1C, ANGPT4, MEF2D, DRAM2, EIF3G, PFDN4,
SYT17, RGS9, MEP1B, SEPHS2, CETN3, ZDHHC11, LSM2, PAFAH1B1, ZNF679, GNS, MYO15B, RBMS2, MRAS, SPOCK3, SERPING1, SLC22A3, EZHIP, GNPDA2, POPDC2, AP3S1, SIDT2, SPNS2, G3BP2, AMOTL2, COMMD1,
IFT27, TOMM22, TRIM13, LPAR1, CD63, ITSN1, MAP3K15, KCND2, ALG1, SLC25A38, AP4S1, SMU1, DNAI4, GTF2F2, MAB21L1, ZNF575, RGS17, GRIP2, IGSF11, GUK1, GNG4, RAB28, SULT1A2, FRG1, DMP1,
STXBP1, LMO2, PAPPA, EMILIN3, TSPAN31, PDE1C, YWHAE, ATP1A4, ELP6, SP100, RYK, TRIR, IL3RA, COL6A3, MPLKIP, ABTB1, FBXO24, FBLN2, KIF9, EAPP, FBLN1, CDX1, RAB5A, RPEL1, SMN2,
KCNE2, CHADL, ECHDC1, SOCS5, ACYP2, RIMS1, PCDHGA2, P3H1, CCDC7, HGFAC, VWA5A, FLT1, FZD4, NFIB, VCPKMT, ADSL, CSGALNACT1, EEF2KMT, HNRNPUL2, DAPL1, ACVR1, TSPYL4, AMN1, SH3BP4, SRP19,
AMPD2, PPIL4, CSPG4, ZNF600, EPHB1, GPBP1, ACTG1, SHISA6, CEP68, AKAP8L, NYAP1, RTCB, CDH22, ACBD4, ZBTB49, PURG, BIN1, PCDH20, SUB1, SLC12A2, DPY19L2, ITPKB, SLC25A27, TADA2B, AFAP1L1,
ATN1, CCDC9B, EPN2, RPL37AP8, PLEKHH3, TSR2, LRRC49, SUPT4H1, CPXM1, EID3, CECR2, CELA2A, NDFIP1, PPP1R1A, TXNDC15, BANF1, MT-CO3, TUSC2, MAP2K4, SAV1, MRFAP1, TTC3, COA5, DPH1, HRH4,
YAF2, EPB41L2, SPTBN4, MICU1, SESTD1, MORN4, F8, RPS9, SLITRK4, OCA2, CLEC11A, PRRG3, SPEF2, RAMP3, CEP295NL, TMEM14DP, PTPRR, CAMK1, RAB30, ARC, APOM, NAA60, RPF2, SEMA4G, AKAP7,
RRAGC, RFNG, BORCS8, SLC16A7, PCSK2, PDE10A, LAMP1, RPL23A, MYO15A, TM4SF1, ZNF483, SNX17, FAM20A, XRCC6, HSCB, RBP1, ELMOD2, MAGOH, NATD1, FADS3

Set: PMC8212786-DataSheet 4.xlsx-CESC-ZBED3 ZBED3
Study: PMC8212786
